Organism: Danio rerio
Source: FishEnrichr library KEGG 2019
Set type: genes taking part in a curated pathway

Genes (29):
akr1b1.2, alp3, alpi.1, alpi.2, alpl, cbr1, cbr1l, dhfr, fpgs, gch1, gch2, ggh, gphna, gphnb, mocos, mocs1, pah, pcbd1, pts, qdpra, qdprb.1, qdprb.2, qdprb.4, spra, th,
tph1a, tph1b, tph2, zgc:153031

Gene list: Folate biosynthesis
